Organism: Mus musculus
Source: Alliance of Genome Resources curated wild-type expression
Aspect: anatomical structure

Genes expressed here (2):
- Grb10 (growth factor receptor bound protein 10): (TS25, immunohistochemistry) PMID:19833122
- Kitl (kit ligand): (TS19, RT-PCR) PMID:20980401

Structure: hemotrichorial placental membrane
Identifier: EMAPA:37879
Parent terms: part of labyrinthine zone
